Organism: Danio rerio
Source: Alliance of Genome Resources disease annotations
Further genes annotated only to more specific terms: 391
Evidence codes: IEA electronic annotation

Associated genes (104):
- amh (anti-Mullerian hormone): marker via orthology, IEA based on AMH (Hsa)
- atp7b (ATPase copper transporting beta): marker via orthology, IEA based on ATP7B (Hsa)
- bcl2a (BCL2 apoptosis regulator a): marker via orthology, IEA based on BCL2 (Hsa)
- bcl2b (BCL2 apoptosis regulator b): marker via orthology, IEA based on BCL2 (Hsa)
- bcl2l1 (BCL2 like 1): implicated via orthology, IEA based on BCL2L1 (Hsa)
- birc5a (baculoviral IAP repeat containing 5a): marker via orthology, IEA based on BIRC5 (Hsa)
- birc5b (baculoviral IAP repeat containing 5b): marker via orthology, IEA based on BIRC5 (Hsa)
- braf (B-Raf proto-oncogene, serine/threonine kinase): implicated via orthology, IEA based on BRAF (Hsa)
- brca2 (BRCA2 DNA repair associated): implicated via orthology, IEA based on Brca2 (Rno)
- brip1 (BRCA1 interacting DNA helicase 1): implicated via orthology, IEA based on BRIP1 (Hsa)
- cadm1a (cell adhesion molecule 1a): implicated via orthology, IEA based on CADM1 (Hsa)
- cadm1b (cell adhesion molecule 1b): implicated via orthology, IEA based on CADM1 (Hsa)
- ccnd2a (cyclin D2, a): implicated via orthology, IEA based on CCND2 (Hsa)
- ccnd2b (cyclin D2, b): implicated via orthology, IEA based on CCND2 (Hsa)
- ccne1 (cyclin E1): marker via orthology, IEA based on CCNE1 (Hsa)
- cd44a (CD44 molecule (IN blood group) a): marker via orthology, IEA based on CD44 (Hsa)
- cd44b (CD44 molecule (IN blood group) b): marker via orthology, IEA based on CD44 (Hsa)
- cdh1 (cadherin 1, type 1, E-cadherin (epithelial)): marker via orthology, IEA based on CDH1 (Hsa) | implicated via orthology, IEA based on CDH1 (Hsa)
- cdk2 (cyclin dependent kinase 2): marker via orthology, IEA based on CDK2 (Hsa) | implicated via orthology, IEA based on CDK2 (Hsa)
- cdk4 (cyclin dependent kinase 4): marker via orthology, IEA based on CDK4 (Hsa)
- cdkn1a (cyclin dependent kinase inhibitor 1A): marker via orthology, IEA based on CDKN1A (Hsa)
- cdkn1ba (cyclin dependent kinase inhibitor 1Ba): marker via orthology, IEA based on CDKN1B (Hsa)
- cdkn1bb (cyclin dependent kinase inhibitor 1Bb): marker via orthology, IEA based on CDKN1B (Hsa)
- cdkn2 (cyclin dependent kinase inhibitor 2): implicated via orthology, IEA based on CDKN2A (Hsa), CDKN2B (Hsa) | marker via orthology, IEA based on CDKN2A (Hsa)
- chek2 (checkpoint kinase 2): implicated via orthology, IEA based on CHEK2 (Hsa)
- ctnna1 (catenin alpha 1): marker via orthology, IEA based on CTNNA1 (Hsa)
- ctnnb1 (catenin beta 1): marker via orthology, IEA based on CTNNB1 (Hsa)
- ctnnb2 (catenin, beta 2): marker via orthology, IEA based on CTNNB1 (Hsa)
- dnmt1 (DNA methyltransferase 1): implicated via orthology, IEA based on DNMT1 (Hsa)
- egfra (epidermal growth factor receptor a (erythroblastic leukemia viral (v-erb-b) oncogene homolog, avian)): marker via orthology, IEA based on EGFR (Hsa)
- egfrb (epidermal growth factor receptor b (erythroblastic leukemia viral (v-erb-b) oncogene homolog, avian)): marker via orthology, IEA based on EGFR (Hsa)
- erbb2 (erb-b2 receptor tyrosine kinase 2): marker via orthology, IEA based on ERBB2 (Hsa)
- erbb3a (erb-b2 receptor tyrosine kinase 3a): marker via orthology, IEA based on ERBB3 (Hsa)
- erbb3b (erb-b2 receptor tyrosine kinase 3b): marker via orthology, IEA based on ERBB3 (Hsa)
- erbb4a (erb-b2 receptor tyrosine kinase 4a): marker via orthology, IEA based on ERBB4 (Hsa)
- erbb4b (erb-b2 receptor tyrosine kinase 4b): marker via orthology, IEA based on ERBB4 (Hsa)
- ercc2 (ERCC excision repair 2, TFIIH core complex helicase subunit): implicated via orthology, IEA based on ERCC2 (Hsa)
- f3a (coagulation factor III, tissue factor a): marker via orthology, IEA based on F3 (Rno)
- fancf (FA complementation group F): implicated via orthology, IEA based on FANCF (Hsa)
- fgf8a (fibroblast growth factor 8a): marker via orthology, IEA based on FGF8 (Hsa)
- fgf8b (fibroblast growth factor 8b): marker via orthology, IEA based on FGF8 (Hsa)
- fgfr2 (fibroblast growth factor receptor 2): marker via orthology, IEA based on FGFR2 (Hsa)
- fhit (fragile histidine triad diadenosine triphosphatase): implicated via orthology, IEA based on FHIT (Hsa)
- flt1 (fms related receptor tyrosine kinase 1): implicated via orthology, IEA based on FLT1 (Hsa)
- fshr (follicle stimulating hormone receptor): implicated via orthology, IEA based on FSHR (Hsa)
- gsk3ba (glycogen synthase kinase 3 beta, genome duplicate a): marker via orthology, IEA based on GSK3B (Hsa)
- gsk3bb (glycogen synthase kinase 3 beta, genome duplicate b): marker via orthology, IEA based on GSK3B (Hsa)
- hdac1 (histone deacetylase 1): marker via orthology, IEA based on HDAC1 (Hsa)
- hrasa (HRas proto-oncogene, GTPase a): marker via orthology, IEA based on HRAS (Hsa)
- hrasb (HRas proto-oncogene, GTPase b): marker via orthology, IEA based on HRAS (Hsa)
- igfbp3 (insulin like growth factor binding protein 3): marker via orthology, IEA based on IGFBP3 (Hsa) | implicated via orthology, IEA based on IGFBP3 (Hsa)
- il6 (interleukin 6 (interferon, beta 2)): marker via orthology, IEA based on Il6 (Rno)
- im:7151449 (im:7151449): marker via orthology, IEA based on CD46 (Hsa) | implicated via orthology, IEA based on CD46 (Hsa)
- inha (inhibin subunit alpha): marker via orthology, IEA based on INHA (Hsa)
- kdr (kinase insert domain receptor (a type III receptor tyrosine kinase)): marker via orthology, IEA based on KDR (Hsa)
- kita (KIT proto-oncogene, receptor tyrosine kinase a): marker via orthology, IEA based on KIT (Hsa)
- kitb (KIT proto-oncogene, receptor tyrosine kinase b): marker via orthology, IEA based on KIT (Hsa)
- kras (KRas proto-oncogene, GTPase): implicated via orthology, IEA based on KRAS (Hsa)
- lhcgr (luteinizing hormone/choriogonadotropin receptor): marker via orthology, IEA based on LHCGR (Hsa)
- lnpep (leucyl and cystinyl aminopeptidase): marker via orthology, IEA based on LNPEP (Hsa)
- map2k1 (mitogen-activated protein kinase kinase 1): marker via orthology, IEA based on Map2k1 (Rno) | implicated via orthology, IEA based on MAP2K1 (Hsa)
- map2k2a (mitogen-activated protein kinase kinase 2a): implicated via orthology, IEA based on MAP2K2 (Hsa)
- map2k2b (mitogen-activated protein kinase kinase 2b): implicated via orthology, IEA based on MAP2K2 (Hsa)
- mcph1 (microcephalin 1): marker via orthology, IEA based on MCPH1 (Hsa)
- mgp (matrix Gla protein): marker via orthology, IEA based on MGP (Hsa)
- mhc2d8.45b1 (major histocompatibility complex class II d8.45b1): implicated via orthology, IEA based on HLA-DRB1 (Hsa)
- mhc2dab (major histocompatibility complex class II DAB gene): implicated via orthology, IEA based on HLA-DRB1 (Hsa)
- mhc2dbb (major histocompatibility complex class II DBB gene): implicated via orthology, IEA based on HLA-DRB1 (Hsa)
- mhc2dcb (major histocompatibility complex class II DCB gene): implicated via orthology, IEA based on HLA-DRB1 (Hsa)
- mhc2dgb (major histocompatibility complex class II DGB gene): implicated via orthology, IEA based on HLA-DRB1 (Hsa)
- mmp2 (matrix metallopeptidase 2): implicated via orthology, IEA based on MMP2 (Hsa)
- msh2 (mutS homolog 2 (E. coli)): marker via orthology, IEA based on MSH2 (Hsa)
- pak1 (p21 protein (Cdc42/Rac)-activated kinase 1): implicated via orthology, IEA based on PAK1 (Hsa)
- patl2 (PAT1 homolog 2): implicated via orthology, IEA based on Patl2 (Mmu)
- pde4d (phosphodiesterase 4D, cAMP-specific): marker via orthology, IEA based on Pde4d (Rno)
- pdgfra (platelet-derived growth factor receptor, alpha polypeptide): marker via orthology, IEA based on PDGFRA (Hsa)
- pdgfrb (platelet-derived growth factor receptor, beta polypeptide): marker via orthology, IEA based on PDGFRB (Hsa)
- phb1 (prohibitin 1): implicated via orthology, IEA based on PHB1 (Hsa)
- pou5f3 (POU domain, class 5, transcription factor 3): marker via orthology, IEA based on POU5F1 (Hsa)
- ptgs2a (prostaglandin-endoperoxide synthase 2a): marker via orthology, IEA based on PTGS2 (Hsa)
- ptgs2b (prostaglandin-endoperoxide synthase 2b): marker via orthology, IEA based on PTGS2 (Hsa)
- rb1 (retinoblastoma 1): implicated via orthology, IEA based on RB1 (Hsa) | marker via orthology, IEA based on RB1 (Hsa)
- rela (RELA proto-oncogene, NF-kB subunit a): marker via orthology, IEA based on RELA (Hsa)
- si:ch73-383l1.1 (si:ch73-383l1.1): marker via orthology, IEA based on ERBB4 (Hsa)
- si:dkey-30c15.12 (si:dkey-30c15.12): implicated via orthology, IEA based on CDH1 (Hsa) | marker via orthology, IEA based on CDH1 (Hsa)
- skp2 (S-phase kinase-associated protein 2, E3 ubiquitin protein ligase): marker via orthology, IEA based on SKP2 (Hsa)
- smad6a (SMAD family member 6a): implicated via orthology, IEA based on SMAD6 (Hsa)
- smad6b (SMAD family member 6b): implicated via orthology, IEA based on SMAD6 (Hsa)
- smad7 (SMAD family member 7): implicated via orthology, IEA based on SMAD7 (Hsa)
- spp1 (secreted phosphoprotein 1): implicated via orthology, IEA based on SPP1 (Hsa)
- srsf1a (serine and arginine rich splicing factor 1a): marker via orthology, IEA based on SRSF1 (Hsa)
- srsf1b (serine and arginine rich splicing factor 1b): marker via orthology, IEA based on SRSF1 (Hsa)
- st14a (ST14 transmembrane serine protease matriptase a): marker via orthology, IEA based on ST14 (Hsa)
- st14b (ST14 transmembrane serine protease matriptase b): marker via orthology, IEA based on ST14 (Hsa)
- stat3 (signal transducer and activator of transcription 3 (acute-phase response factor)): marker via orthology, IEA based on STAT3 (Hsa)
- sult1st4 (sulfotransferase family 1, cytosolic sulfotransferase 4): implicated via orthology, IEA based on SULT1A1 (Hsa)
- tert (telomerase reverse transcriptase): marker via orthology, IEA based on TERT (Hsa)
- tnfa (tumor necrosis factor a (TNF superfamily, member 2)): marker via orthology, IEA based on Tnf (Rno)
- top2a (DNA topoisomerase II alpha): marker via orthology, IEA based on TOP2A (Hsa)
- tp63 (tumor protein p63): implicated via orthology, IEA based on TP63 (Hsa)
- tp73 (tumor protein p73): implicated via orthology, IEA based on TP73 (Hsa) | marker via orthology, IEA based on TP73 (Hsa)
- vegfaa (vascular endothelial growth factor Aa): implicated via orthology, IEA based on VEGFA (Hsa)
- vegfab (vascular endothelial growth factor Ab): implicated via orthology, IEA based on VEGFA (Hsa)
- xiap (X-linked inhibitor of apoptosis): implicated via orthology, IEA based on XIAP (Hsa)

Disease: ovarian disease
A female reproductive system disease that is located in the ovary.
Identifier: DOID:1100
Synonyms: ovarian diseases
Parent terms: is a gonadal disease; is a Adnexal Diseases
Child terms with annotated genes: leukoencephalopathy with vanishing white matter (5); progressive leukoencephalopathy with ovarian failure (1); acromesomelic dysplasia 3 (2); ovarian dysfunction (62); ovarian cyst (58); ovarian hyperstimulation syndrome (12); Ovarian Neoplasms (307); Primary Ovarian Failure (72)
